GO term: 5'-nucleotidase activity
Species: Caenorhabditis elegans
Database: Gene Ontology annotations
Description: Catalysis of the reaction: a nucleoside 5'-phosphate + H2O = a nucleoside + phosphate.
Identifier: GO:0008253
Synonyms: 5' nucleotidase activity
Parent terms: is a nucleotidase activity
Child terms with annotated genes: 5'-deoxynucleotidase activity (1)
Aspect: molecular function
Evidence codes: IBA biological aspect of ancestor; IEA electronic annotation; ISS sequence or structural similarity

Genes annotated directly (3):
- F25B5.3 (5'-nucleotidase;Putative cytosolic 5'-nucleotidase 3;Transposase): enables, IEA; ISS; IBA
- ntfc-1 (Cytosolic purine 5'-nucleotidase): enables, IBA
- Y10G11A.1 (5'-nucleotidase): enables, IEA; IBA

Further genes annotated to more specific terms (1):
- F45F2.9 (5'-deoxynucleotidase HDDC2)
